# TMEM5

Organism: Homo sapiens
Source: Enrichr library BioPlex 2017
Set type: proteins that physically interact with the named protein or belong to its complex
Resource: http://bioplex.hms.harvard.edu/

Genes (13):
- CANX (calnexin)
- CLTCL1 (clathrin heavy chain like 1)
- POMGNT1 (protein O-linked mannose N-acetylglucosaminyltransferase 1 (beta 1,2-))
- GALNT12 (polypeptide N-acetylgalactosaminyltransferase 12)
- SEL1L (SEL1L adaptor subunit of SYVN1 ubiquitin ligase)
- OS9 (OS9 endoplasmic reticulum lectin)
- SLC7A3 (solute carrier family 7 member 3)
- RTL8C (retrotransposon Gag like 8C)
- FKTN (fukutin)
- RMND1 (required for meiotic nuclear division 1 homolog)
- ATP2B4 (ATPase plasma membrane Ca2+ transporting 4)
- ATP2B2 (ATPase plasma membrane Ca2+ transporting 2)
- CHPT1 (choline phosphotransferase 1)
